Organism: Mus musculus
Source: Enrichr library MGI Mammalian Phenotype 2017
Set type: genes associated with a phenotype

Genes (76):
Bbs4, Ntrk2, Ubb, Wdtc1, Bbs10, Sqstm1, Pik3ca, Brs3, Ncoa1, Gnas, Ptgs2, Mc3r, Alox5, Serpina12, Cdkal1, Crh, Npy5r, Brd2, Prep, Fabp2, Adra1b, Pyy, Plin1, Fto, Htr2c,
Prox1, Alms1, Snap25, Gucy2c, THUMPD3-AS1, Thra, Bbs1, Ctf1, Adipor1, Pparg, Pcsk1, Mkks, Cyp19a1, Clock, Zeb1, Helz2, CCL13, C1qtnf9, Lif, Hdc, Esr1, Ceacam1, Hrh1, Csf2, Lep,
Ghr, Cd36, Kdm3a, Mc4r, Il1r1, Pomc, Oma1, Sim1, Gpr26, Nos3, Sat1, a, Neil1, Lepr, Osmr, Npy1r, Drd3, Ccdc80, Fgf21, Ppp1r3c, Ncoa3, Rai1, Irs2, Akr1b10, Cpe,
Selenom

Gene list: MP:0005669 increased circulating leptin level
